delta1-piperideine-2-carboxylate reductase activity
Rattus norvegicus, Gene Ontology annotations

Catalysis of the reaction: NADP+ + L-pipecolate = NADPH + delta1-piperideine-2-carboxylate.

Identifier: GO:0047125
Synonyms: D1-piperideine-2-carboxylate reductase activity; delta 1-piperideine-2-carboxylate reductase activity
Parent terms: is a oxidoreductase activity, acting on the CH-NH group of donors, NAD or NADP as acceptor
Aspect: molecular function
Evidence codes: IEA electronic annotation; ISO sequence orthology; ISS sequence or structural similarity

Genes annotated directly (1):
- Crym (crystallin, mu): enables, ISS; IEA; ISO
